GO term: IgE binding
Species: Aspergillus nidulans FGSC A4
Database: Gene Ontology annotations
Description: Binding to an immunoglobulin of the IgE isotype.
Identifier: GO:0019863
Parent terms: is a immunoglobulin binding
Aspect: molecular function
Evidence codes: IEA electronic annotation

Genes annotated directly (3):
- ANIA_08461 (uncharacterized protein): enables, IEA
- ANIA_09377 (putative allergen): enables, IEA
- aspf4 (allergen Asp F4): enables, IEA
